Compound: MEFLOQUINE
Species: Homo sapiens
Database: Probes & Drugs

Targets (37):
- ADORA1 (adenosine A1 receptor): antagonist; biochemical pActivity 6.17
- ADORA2A (adenosine A2a receptor): antagonist; biochemical pActivity 6.98
- ADORA3 (adenosine A3 receptor): biochemical pActivity 4.9
- ADRA1A (adrenoceptor alpha 1A): biochemical pActivity 4.67; cellular pActivity 4.75
- AVPR2 (arginine vasopressin receptor 2): biochemical pActivity 4.52
- CACNA1C (calcium voltage-gated channel subunit alpha1 C): biochemical pActivity 4.64
- CNR1 (cannabinoid receptor 1): cellular pActivity 4.62
- CYP1A2 (cytochrome P450 family 1 subfamily A member 2): biochemical pActivity 5.2
- CYP2D6 (cytochrome P450 family 2 subfamily D member 6 (gene/pseudogene)): biochemical pActivity 5.0
- CYP3A4 (cytochrome P450 family 3 subfamily A member 4): biochemical pActivity 4.4
- DRD3 (dopamine receptor D3): biochemical pActivity 4.89
- FFP: biochemical pActivity 4.25
- GHSR (growth hormone secretagogue receptor): biochemical pActivity 4.7
- GLRA1 (glycine receptor alpha 1): cellular pActivity 5.6
- HRH1 (histamine receptor H1): biochemical pActivity 4.55
- HTR1A (5-hydroxytryptamine receptor 1A): cellular pActivity 5.02
- HTR2A (5-hydroxytryptamine receptor 2A): biochemical pActivity 5.09; cellular pActivity 4.93
- HTR2B (5-hydroxytryptamine receptor 2B): cellular pActivity 4.7
- HTT (huntingtin): biochemical pActivity 4.45
- KCNH2 (potassium voltage-gated channel subfamily H member 2): biochemical pActivity 5.26; cellular pActivity 5.25
- KDM4E (lysine demethylase 4E): biochemical pActivity 4.4
- LMNA (lamin A/C): biochemical pActivity 4.75
- MC3R (melanocortin 3 receptor): biochemical pActivity 4.75
- MC4R (melanocortin 4 receptor): biochemical pActivity 4.64
- NR1I2 (nuclear receptor subfamily 1 group I member 2): biochemical pActivity 4.6
- OPRK1 (opioid receptor kappa 1): biochemical pActivity 5.32
- OPRM1 (opioid receptor mu 1): biochemical pActivity 4.69
- PFMRK: biochemical pActivity 4.92
- PTGS1 (prostaglandin-endoperoxide synthase 1): biochemical pActivity 5.14
- PTGS2 (prostaglandin-endoperoxide synthase 2): biochemical pActivity 4.68
- REP: biochemical pActivity 4.81
- SLC18A2 (solute carrier family 18 member A2): biochemical pActivity 6.26
- SLC6A2 (solute carrier family 6 member 2): biochemical pActivity 4.93
- SLC6A3 (solute carrier family 6 member 3): biochemical pActivity 4.82
- SLC6A4 (solute carrier family 6 member 4): biochemical pActivity 6.91
- TP53 (tumor protein p53): biochemical pActivity 5.0
- TSHR (thyroid stimulating hormone receptor): biochemical pActivity 4.8
